Compound: PMID19115845C89S
Species: Homo sapiens
Database: Probes & Drugs

Targets (13):
- CDC7 (cell division cycle 7): inhibitor; biochemical pActivity 9.0
- CDK9 (cyclin dependent kinase 9): inhibitor; biochemical pActivity 7.55
- PRKCB (protein kinase C beta): biochemical pActivity 5.94
- TAOK3 (TAO kinase 3): inhibitor; biochemical pActivity 6.9
- MAPK1 (mitogen-activated protein kinase 1): biochemical pActivity 6.07
- CDK5R1 (cyclin dependent kinase 5 regulatory subunit 1): biochemical pActivity 5.79
- PLK1 (polo like kinase 1): biochemical pActivity 6.24
- NIM1K (NIM1 serine/threonine protein kinase): inhibitor; biochemical pActivity 5.4
- CDK1 (cyclin dependent kinase 1): inhibitor; biochemical pActivity 7.52
- CDK2 (cyclin dependent kinase 2): inhibitor; biochemical pActivity 6.86
- MAPKAPK2 (MAPK activated protein kinase 2): biochemical pActivity 6.29
- GSK3B (glycogen synthase kinase 3 beta): inhibitor; biochemical pActivity 6.84
- CDK5 (cyclin dependent kinase 5): biochemical pActivity 5.79
